sensitive to vorinostat
Schizosaccharomyces pombe, PomBase single-locus phenotype annotations

A phenotype observed in the vegetative growth phase of the life cycle in which cells show increased sensitivity to vorinostat. Cells stop growing (and may die) at a concentration of vorinostat that allows wild type cells to grow.

Identifier: FYPO:0004983
Synonyms: hypersensitive to vorinostat; sensitive to N-hydroxy-N'-phenyloctanediamide; sensitive to SAHA; sensitive to suberoylanilide hydroxamic acid; sensitive to vorinostat during vegetative growth
Parent terms: is a increased sensitivity to chemical during vegetative growth

Genes whose perturbation gives this phenotype (32):
- arp42 (SWI/SNF and RSC complex subunit Arp42): arp42delta (deletion, cell growth assay) PMID:26791325
- arp8 (Ino80 complex subunit Arp8): arp8delta (deletion, cell growth assay) PMID:26791325
- ccr4 (CCR4-Not complex subunit Ccr4): ccr4delta (deletion, cell growth assay) PMID:26791325
- cdt2 (WD repeat protein Cdt2): cdt2delta (deletion, cell growth assay) PMID:26791325
- coq11 (ubiquinone biosynthesis protein Coq11): coq11delta (deletion, cell growth assay) PMID:26791325
- coq3 (hexaprenyldihydroxybenzoate methyltransferase Coq3): coq3delta (deletion, cell growth assay) PMID:26791325
- coq4 (ubiquinone biosynthesis protein Coq4): coq4delta (deletion, cell growth assay) PMID:26791325
- coq6 (monooxygenase Coq6): coq6delta (deletion, cell growth assay) PMID:26791325
- cor1 (cornichon family protein): cor1delta (deletion, cell growth assay) PMID:26791325
- csn2 (COP9/signalosome complex subunit Csn2): csn2delta (deletion, cell growth assay) PMID:26791325
- dad2 (DASH complex subunit Dad2): dad2delta (deletion, cell growth assay) PMID:26791325
- dad3 (DASH complex subunit Dad3): dad3delta (deletion, cell growth assay) PMID:26791325
- dad5 (DASH complex subunit Dad5): dad5delta (deletion, cell growth assay) PMID:26791325
- dph2 (diphthamide biosynthesis protein): dph2delta (deletion, cell growth assay) PMID:26791325
- dps1 (decaprenyl diphosphate synthase subunit Dps1): dps1delta (deletion, cell growth assay) PMID:26791325
- duo1 (DASH complex subunit Duo1): duo1delta (deletion, cell growth assay) PMID:26791325
- iec1 (Ino80 complex subunit Iec1): iec1delta (deletion, cell growth assay) PMID:26791325
- ies4 (Ino80 complex subunit Ies4): ies4delta (deletion, cell growth assay) PMID:26791325
- ies6 (Ino80 complex subunit Les6): ies6delta (deletion, cell growth assay) PMID:26791325
- leu5 (coenzyme A transporter): leu5delta (deletion, cell growth assay) PMID:26791325
- mhf2 (FANCM-MHF complex subunit Mhf2): mhf2delta (deletion, cell growth assay) PMID:26791325
- npp106 (nucleoporin Npp106): npp106delta (deletion, cell growth assay) PMID:26791325
- pmd1 (leptomycin transmembrane transporter Pmd1): pmd1delta (deletion, cell growth assay) PMID:26791325
- ppr1 (PPR repeat-containing protein Ppr1): ppr1delta (deletion, cell growth assay) PMID:26791325
- ppx1 (exopolyphosphatase): ppx1delta (deletion, cell growth assay) PMID:26791325
- rad24 (14-3-3 protein Rad24): rad24delta (deletion, cell growth assay) PMID:26791325
- rad51 (RecA family recombinase RAD51): rad51delta (deletion, cell growth assay) PMID:26791325
- rad54 (DNA repair protein): rad54delta (deletion, cell growth assay) PMID:26791325
- spc19 (DASH complex subunit Spc19): spc19delta (deletion, cell growth assay) PMID:26791325
- ssb3 (DNA replication factor A subunit Ssb3): ssb3delta (deletion, cell growth assay) PMID:26791325
- vps901 (guanine nucleotide exchange factor Vps901): vps901delta (deletion, cell growth assay) PMID:26791325
- wdr7 (WDR7-like protein): wdr7delta (deletion, cell growth assay) PMID:26791325
